developmental and epileptic encephalopathy 91
Drosophila melanogaster, Alliance of Genome Resources disease annotations

A developmental and epileptic encephalopathy characterized by onset of refractory multifocal seizures in the first weeks or years of life, delayed psychomotor development, poor or absent speech, and severe to profound intellectual disability that has material basis in heterozygous mutation in the PPP3CA gene on chromosome 4q24.

Identifier: DOID:0080472
Synonyms: DEE91; IECEE1; infantile or early childhood epileptic encephalopathy 1
Parent terms: is a autosomal dominant disease; is a developmental and epileptic encephalopathy
Evidence codes: IEA electronic annotation

Associated genes (2):
- CanA-14F (Calcineurin A at 14F): implicated via orthology, IEA based on PPP3CA (Hsa)
- Pp2B-14D (Protein phosphatase 2B at 14D): implicated via orthology, IEA based on PPP3CA (Hsa)
